response to amino acid
Danio rerio, Gene Ontology annotations

Any process that results in a change in state or activity of a cell or an organism (in terms of movement, secretion, enzyme production, gene expression, etc.) as a result of an amino acid stimulus. An amino acid is a carboxylic acids containing one or more amino groups.

Identifier: GO:0043200
Synonyms: response to amino acid stimulus
Parent terms: is a response to acid chemical
Child terms with annotated genes: response to L-leucine (2); cellular response to amino acid stimulus (15); response to L-arginine (1)
Aspect: biological process
Evidence codes: IDA direct assay; IEA electronic annotation; ISS sequence or structural similarity

Genes annotated directly (5):
- glra1 (glycine receptor, alpha 1): acts upstream of or within, IDA PMID:10188956
- glra4a (glycine receptor, alpha 4a): acts upstream of or within, IDA PMID:11274795
- meak7 (MTOR associated protein, eak-7 homolog): involved in, ISS
- rragcb (Ras-related GTP binding Cb): involved in, IEA
- rragd (ras-related GTP binding D): involved in, IEA

Further genes annotated to more specific terms (12):
lamtor1, lamtor3, sesn4, lamtor4, slc38a9, sh3bp4a, lamtor2, sesn3, castor1, cpeb4a, cpeb1b, rptor
